Set: response to cholesterol
Species: Homo sapiens
Database: Harmonizome dataset GO Biological Process Annotations 2015
Description: Any process that results in a change in state or activity of a cell or an organism (in terms of movement, secretion, enzyme production, gene expression, etc.) as a result of a cholesterol stimulus. (Gene Ontology, GO_0070723)
Link: http://amigo.geneontology.org/amigo/term/GO:0070723
Set type: biological process

Genes (20):
AACS, ABCA1, APOE, CCL3, CCR5, CYP7A1, GPLD1, HMGCS1, INHBA, LRP6, LRP8, MLC1, OSBPL7, PMVK, PTCH1, SMAD2, SMO, TGFB1, TGFBR1, TGFBR2
